Organism: Homo sapiens
Source: Enrichr library Rummagene signatures
Set type: gene sets mined from supplementary tables of open-access papers
Resource: https://rummagene.com/

Labelled up (1024):
ZFAND1 SFPQ RPL5 PIK3C2A NPHP3 MED13 PRKCB BSDC1 ADAM17 EIF3E CIRSR USP53 SATB1 WSB1 NFKBIA SH3GLB1 LUZP1 FLT3 KLF10 KDM6B KDM6A HES1 MAP1LC3B2 USP16 ZNF451
H3C15 GAB2 CRBN IGSF10 ATP2C1 PPP1R2 USP33 RBBP6 PPTC7 SART1 GBP1 USP15 KDM2A HSP90B2P MYH9 RBM6 BRWD1 LYN MT-ND6 SENP6 H1-10 MSL2 NECTIN2 ARID1B LPIN1
TAMALIN PPP1R15B UPF2 APOL1 ITSN2 TFPI VPS13B PTBP2 TIPE1 SDCCAG8 KLF4 WASHC4 YY1AP1 ASH1L APOL3 RPL24 PLK3 SETBP1 PTPRC KLF2 TNFAIP3 MLLT6 IRF1 OFD1 BRAF
PLCB1 KDM1A MEGF6 EIF4B ZBTB21 ANKHD1 FRYL SPINK2 CDADC1 KIZ PAIP2 RPS11 LMBR1L GNA15 RPL30 ESYT2 ARAP2 OGT RASSF1 MAP3K8 N4BP2 CIITA NCOA1 SLK ARHGEF6
ERG ZBTB8A H1-4 CEP350 CHMP4BP1 NUB1 WASF2 ZC3H11B TAOK3 CXCL1 LRRC8A ARL5B PCM1 TNKS2 JUNB PIK3IP1 DCAF5 H2AC8 CPLANE1 CREB5 EEF2 CTNND1 RIC3 RELA GADD45B
LTBP3 AASS ITGA5 ATP8B4 TPT1P8 PURB POM121B MED12L ARID1A STX3 SYAP1 ATG16L2 TP53INP1 WDR48 RBM39 NIPBL ZNF326 BIRC3 SAT1 SOS2 SLU7 CEP95 RPL37AP8 IRAK3 VEZT
RAPGEF2 CSRNP1 EMP1 SULT1C3 KLF9 ACBD3 YPEL2 PPP1R15A APOL4 KMT5B TMF1 NFE2L2 MAP7D1 IDS NPR3 PGM2L1 BEX2 SKIC3 RNMT RPL34 CSNK1E RGS1 ZNF639 CALCOCO2 IGF2BP2
CHD4 HERPUD1 EPS15 AKT3 MDM4 CCDC88A GRK2 SUCO TNIP1 XRRA1 CRLF1 KLF13 ATG14 ETV3 VPS13C RPGR YPEL3 TSC22D2 PPP1CB ITPRID2 LRRFIP1 CSGALNACT2 DRC9 SRSF5 ING3
SON NR4A3 CERT1 NR4A1 RC3H1 TGOLN2 ASXL1 SIRT1 XAF1 PPM1A PRAM1 USP6NL PDCD4 NSD1 MEX3C PNPLA2 CCNG2 MTURN RPL26L1 FBXO3 RIPK2 HNRNPA1 HIPK1 SETD2 ATXN7L3B
LRBA PPP2R5A POGZ TRIM24 FBRS GCC2 CD83 PTMS SARAF ZMYM6 FNBP4 UBA6 BAZ2A ADAM28 DDX17 BEST1 DIP2A MNMIP1 ACCS RDX CASP4 SCAPER STARD9 LAPTM4A JUND
YBX3 SENP7 RPLP2 KMT2C MAPKAPK2 NFKB2 FOXN3 PARP6 LAIR1 DNAJB11 ZNF292 ROCK1 ULK1 SPAG9 ZNF644 MED17 JARID2 FBXL3 RPS15A RSRC2 HLA-DOA MPHOSPH9 FAM13B ZC3H11A TRIM56
NFATC1 ZRANB2 CTSF BCL3 ERCC5 PDZD8 ELMO1 ARHGAP5 BAALC GAB4 RACK1 CDC37L1 FAM8A1 ZKSCAN1 TRIM38 PRPF38B YTHDC1 RPS25 UHRF2 ZBTB10 BTAF1 PLCL2 ABO NEMF HELZ
CENPC FAM193B CEP170 GPATCH8 CUL3 RNF213 PCBP2 H2BC5 NR1D2 UBE2H RPL17 PABPC3 SYF2 CLINT1 SKIL EIF2A SAMD8 KLF3 BLTP3B KMT2A USP7 EIF4A2 SECISBP2L TAF1L EPC1
SCN9A TEC CAND2 C1QTNF4 SORL1 EP300 TERF2IP RPL12 MAP1LC3B HERC1 PPP4R3A TRAF5 FAM53C FAM219B DENND11 ZCCHC8 PRRC2B BEX1 SEC14L1 H2AC25 SVIL F11R CTNNB1 OSER1 EPSTI1
RPS20 MLLT10 BTD NUFIP2 NOTCH1 CHST11 ZC3HAV1 AMY1C CNOT6L PMAIP1 ZCCHC2 MEF2D ARMCX3 ARID4A ESCO1 IP6K2 RLIM VIM CELF2 REV1 MAFG BCLAF1 OBSCN RPL31 CWC25
DMXL1 AMY1B MKNK2 ITGA9 JUP UBR2 N4BP2L2 PRP4K MIS18BP1 IFRD1 NAMPT ELF1 H3C14 WTAP ZNF711 MSI2 RPS4X IRF2BP2 PCMTD1 ARL4C ATF3 WAC LMNA TAPT1 ZBED6
KHNYN PHIP CLK1 SERPINB1 MLXIP NBEAL1 SESN3 MAPK8IP3 PER1 FBXO34 ERICH1 PI4KA BTG3 ZFP36 UTY TNRC6B SREK1 RPL23 RANBP2 MCM3AP PNISR SKI BRD2 EZR TSPYL2
SIN3A JMY RAB37 FOXO1 CCDC171 IRF2BPL VPS53 NFKB1 SRRM2 FUBP1 PACS1 TMEM167B MYO9B PRPF6 EIF3H ZMYND8 BHLHE40 EVI2B MTRF1L HNRNPH1 BPTF RPS27 GOLPH3 HSD17B11 GLG1
ZNF791 SCAF8 RERE KANSL1 CEP68 FAM177A1 SCAF11 RHOB BTG1 FNIP1 RPL28 YPEL5 DENND5A MTMR10 NFAT5 KDM5A STK33 PPP1R16B HSP90B1 RPS8 FMNL1 UTRN KLC1 SF1 YES1
PPP1R35 DST IL6ST AFF1 SHANK3 CNTRL RNF11 MLF1 ADGRE2 PIK3R1 RPS29 FAM228B HAPSTR1 RPL38 VEZF1 TTC14 USF3 MAFF MALT1 HPS4 HECTD1 RNF10 TPM2 TOP2B RBM38
ZEB1 PRRC2C CFLAR ERBIN YY1 USP9Y AGO4 PJA2 HDGFL3 MIDN SRSF11 ID1 NT5C2 PNRC2 RNF19A HIF1A YWHAZ MXD1 RPS12 KLHL24 INPP5D DDIT4 SPOPL MYO5C GABARAPL1
CDK9 YME1L1 RALGDS H3C13 DICER1 PTEN RASGRP2 H1-3 RFX5 TFRC MTMR6 HNRNPA1L3 TOPORS GABARAPL3 CCNT1 PCNX1 CXCL2 RSL24D1 RIPOR2 CHKB UQCC6 HECA KAT6B CCNL2 AHNAK
TPT1 STK17B ABCB1 CNST TACC1 GON4L ZNF281 H2AC20 FOSB RPL13A BRI3 RPL22 LMO2 SLC25A36 RPL9 ZNFX1 DENND4A MED13L RNPC3 SF3B1 RBM25 EIF2S3 ZMYM2 USP12 TPM4
CCNL1 CREBBP TRA2A MICAL1 MORC3 H2BC11 OPTN GZF1 WBP11 LONRF1 WHAMM FHIP2A SOX4 FXR1 RPL36A PPP1R2B PDE4B ETV6 DOCK10 CYTH1 XRN1 NEK3 ACTG1 MYO15B H3-5
RIPOR3 NKTR RHOQ RPS23 H2AC4 ZSCAN18 MAFK RPL37A TUG1 PPP4R1 CNOT1 PIM3 SELL UBC CHD9 RNF169 GATAD1 ARGLU1 PAWR RPL27A RBM33 PLA2G6 RNF103 PBXIP1 MBTD1
DMTF1 SNRK RAB11FIP1 GFOD1 ERO1B SELENOK TP53BP2 CCDC88C PRDM2 SUN2 PRKD3 BIRC2 MCTP2 PLEKHA5 TMEM91 POM121C TP53BP1 PTAR1 RPL35A PELI1 RYBP H1-0 DYNC1H1 SNRNP200 IER2
IER5 ARID5A MAN2A2 AMY2A RPL36 FOXO3 ADAM9 MSRB3 SQSTM1 PHACTR4 ATP6V0A1 ATF4 PUM1 MAP4K5 H3-3A PPP6R3 FNBP1 FBXW4 DDX3Y CALCOCO1 CALR PLCB4 MYB SECISBP2 SLC38A2
DCP1A CEMIP2 RBM5 AFF3 LGALS8 BRD10 ARID4B TAF1 ZNF394 GNAS EIF2S3B P2RX1 DDX5 INO80D REL TDRD3 DPYD KDM5B TCP11L2 JAK3 SH3D19 AP1G1 KAT6A PABPC1 NFKBID
SMARCA2 BRWD3 CYLD UQCRB ARID2 HECTD4 RCOR3 RB1CC1 IST1 MATR3 ZMAT1 SPTBN1 SBDS RBMX PNPLA8 ZNF609 HBP1 DIPK1A BCL2L2 AKAP13 DUSP1 GPCPD1 ZMIZ1 AREG TET2
LATS2 RABGAP1 RBM26 RIOK3 IFFO2 FLNB UBR5 KDM3A BLTP1 TNRC18 RUNX3 CHD3 LRRC75A VPS37B CHD1 MECOM PHACTR1 SRGN HEBP2 FAM117A POM121 H3C2 CHMP1B EIF1 PICALM
ZFAND5 PHF21A TAB2 OGA RELL1 SPEN DDX3X ZNF654 PPP1R12A RICTOR MIER1 ZNF667 DDAH2 ZRANB1 RIMKLB ANKRD12 CNOT4 IGBP1C DYNLT5 NKAIN2 UBE2B GCNT2 BIN2 MBOAT7 IQGAP2
PTPN1 NCOA7 INO80B MYADM TLK2 WDFY2 NHSL2 NR3C1 TPTEP2-CSNK1E RNF38 SRSF6 RPS2 SERTAD2 MPRIP VAV3 PNRC1 MYSM1 ATF7IP2 RPL39 VAMP2 KLF7 LAIR2 MIDEAS ATXN7 CREBRF
KIF13A JOSD1 SEPTIN6 MBNL1 ZNF638 LENG8 SULT1C4 GOLGB1 HNRNPA1L2 SHOC2 DDIT3 TRIM8 ANKHD1-EIF4EBP3 CDV3 CD44 NR4A2 HIVEP1 FOSL2 EEF1A1P5 AMY1A GBP2 RUNX1 LYSMD3 TAF7 PDZD2
ADGRG6 CAMLG TIA1 HDAC7 KAT7 PNN TUT7 SEC31A RAB21 USP22 RPL11 ADAR SMCHD1 TUT4 USP24 DYRK1A LUC7L3 RLF MACF1 SYNE1 KPNA4 STAT3 IRS2 COPS2 RPL26
JMJD1C SIK3 SDE2 BDP1 ADGRE5 RPS18 PABPN1 FOS WDR26 ZNF395 USP36 MARK3 ARIH1 APPL2 PSME4 IRGQ CASP5 EIF5 ID3 RPL7A GLIPR1 PCF11 NUMA1 NOP53 ADAM8
GBP3 RCSD1 TIPARP ELL2 RGCC ARRDC3 DSTYK KLF6 CSF3R RPS21 ANKRD28 PECAM1 DNAJB6 EIF1B ANKRD11 ZNF274 HNRNPU FOXP1 PLXDC2 EEF1A1 H1-2 GPBP1 SNRNP70 CDK17 TSC22D1
TBC1D15 MARF1 LAPTM5 TAF1D SETD5 NLRP1 TARBP1 BACH1 LDLR HSPA5 IGBP1 AFF4 CHMP4B ELF2 CCDC59 CHD6 RPS3A TSC22D3 JUN TOX4 ZBTB20 USP47 FBXO11 CIRBP UBE2J1
STX16 MYCT1 THEMIS2 ITPR1 BTG2 BOD1L1 MIMS2 GNB1 PRSS57 SAFB2 CEBPG COQ10B NFKBIZ CHD2 SESN1 TNFAIP2 BBC3 NSD3 PTGS2 TLE4 COL24A1 MYO18A PCNT UBALD2 ZFC3H1
KBTBD2 NCOR2 DOCK11 ARRDC2 RELB SPDYA LONP2 AKAP9 RPL37 KDM3B HNRNPL AMY2B PPP1R2P1 RNF149 AHCTF1 BAZ2B ODR4 NKIRAS1 IQGAP1 NFKBIE CLK4 RSRP1 USP42 DOCK8 RNASET2
PER2 ROBO4 BRF1 PRXL2C ST3GAL1 DHX36 MXD4 RANBP9 SETX NRIP1 KMT2E APOL2 DNAJC10 MAP3K3 PCDH9 ID2 SPTAN1 SENP5 ARFGEF1 ZNF655 MAN1A1 DDX6 TRAF4 UBXN4 FCHSD2
TCF4 N4BP2L1 MEIS1 ADNP2 RPS24 ATRX FAM169A CCDC180 EGR1 PLEKHM1 TPP2 PHF1 CXCL3 COX19 UBXN7 PAN3 MCL1 PHF3 HDAC5 BRD4 GSE1 TRA2B SERINC1 EREG

Set: PMC9868212-CTM2-13-e1175-s006.xlsx-TableS8-Table S8 Up-regulated Genes Of HSCs In mPB Naïve Compared With mPB Stimulated
Study: PMC9868212
